Transcription factor: Sin3b (transcriptional regulator, SIN3B (yeast))
Species: Mus musculus
Database: TFLink, small- and large-scale evidence

Targets (2659):
1110004F10Rik, 1810024B03Rik, 2310033P09Rik, 2310057M21Rik, 2310061I04Rik, 2410002F23Rik, 2700049A03Rik, 2810408A11Rik, 4930507D05Rik, 4933408J17Rik, 4933430I17Rik, 9430015G10Rik, 9530068E07Rik, A130057D12Rik, A730071L15Rik, Aaas, Aamdc, Aar2, Aars2, Aasdh, Abca7, Abcd4, Abce1, Abcf1, Abcf3,
Abhd10, Abhd13, Abhd4, Abitram, Abt1, Abtb1, Acad11, Acbd6, Aco2, Acot13, Acot8, Acp2, Acsf3, Actb, Actl6a, Actr6, Acyp1, Adat1, Adck1, Adh5, Ado, Adprm, Adprs, Adsl, Aebp2,
Afg1l, Afg2a, Agap3, Aggf1, Agk, Agpat1, Agpat5, Agtpbp1, Ahcyl1, Ahdc1, Ahsa1, Aimp1, Aimp2, Aip, Airim, Ak6, Ak8, Akirin2, Akr1a1, Alad, Alcam, Aldh6a1, Alg12, Alg3, Alg8,
Alkbh1, Alkbh3, Alkbh4, Alkbh8, Alyref, Ambra1, Amdhd2, Ammecr1l, Amz2, Anapc1, Anapc10, Anapc11, Anapc13, Anapc15, Anapc2, Anapc5, Ankfy1, Ankib1, Ankle1, Ankle2, Ankra2, Ankrd13c, Ankrd17, Ankrd42, Anln,
Antkmt, Anxa2, Ap1g1, Ap1m1, Ap2b1, Ap3s1, Ap3s2, Ap4b1, Ap4e1, Ap4m1, Ap5z1, Apaf1, Apbb3, Apex1, Apip, Apmap, Aptx, Aqr, Arb2a, Arel1, Arf4, Arf6, Arfgap1, Arfgap2, Arhgap1,
Arhgap11a, Arhgef1, Arhgef39, Arhgef7, Arid2, Arid3b, Arid4a, Arih1, Ark2n, Arl1, Arl3, Arl5b, Arl6ip4, Arl6ip6, Arl8b, Armc1, Armc9, Arpc4, Arrb2, Arsk, Arvcf, Asb1, Asb15, Asb3, Asb6,
Asb7, Asf1a, Asf1b, Asl, Aspm, Atad2, Atat1, Atf6, Atf6b, Atf7, Atg101, Atg12, Atg13, Atg14, Atg16l1, Atg4b, Atg5, Atg7, Atic, Atp13a1, Atp5mc1, Atp5me, Atp5mg, Atp5mj, Atp5mk,
Atp5pb, Atp5pd, Atp5po, Atp6ap1, Atp6v0a1, Atp6v0c, Atp6v1a, Atp6v1c1, Atp6v1d, Atp6v1g2, Atp6v1h, Atpaf2, Atraid, Atxn1, Aup1, Aurka, Aurkb, Axdnd1, Azi2, B230217C12Rik, B3galt6, B4galt7, B9d1, Babam1, Babam2,
Bacc1, Bag1, Bag5, Bag6, Bahcc1, Banf1, Banp, Bap1, Baz1b, Bbs1, Bbs5, Bcas3, Bccip, Bckdha, Bcl2l10, Bcs1l, Bdp1, Becn1, Bet1, Bet1l, Bicd2, Birc5, Blm, Bloc1s1, Bloc1s4,
Bloc1s6, Blzf1, Bmi1, Bms1, Bnip1, Bod1, Bod1l, Bop1, Bora, Borcs8, Brca1, Brd10, Brd3, Brd4, Brd7, Brd8, Brd9, Brf2, Brip1, Brms1, Brpf1, Bsdc1, Btbd10, Btbd8, Btf3l4,
Bub1, Bub1b, Bud13, Bud23, Bud31, Bysl, Bzw2, C1d, C2cd5, C730034F03Rik, Caap1, Cab39l, Cacng2, Cactin, Cacybp, Cage1, Calm1, Calm2, Calm3, Calr, Caml, Capza1, Carf, Cars1, Casc3,
Cbll1, Cbr4, Cbx5, Ccar2, Ccdc124, Ccdc137, Ccdc15, Ccdc163, Ccdc174, Ccdc191, Ccdc28a, Ccdc43, Ccdc47, Ccdc57, Ccdc59, Ccdc77, Ccdc86, Ccdc91, Ccdc97, Ccl3, Ccm2, Ccna2, Ccnb1, Ccnb2, Ccnc,
Ccndbp1, Ccne2, Ccng2, Ccni, Ccnt1, Ccsap, Cct6b, Ccz1, Cd160, Cd164, Cd2bp2, Cd320, Cd44, Cdadc1, Cdc123, Cdc16, Cdc20, Cdc23, Cdc25a, Cdc25b, Cdc25c, Cdc27, Cdc42bpa, Cdc45, Cdc50a,
Cdc5l, Cdc6, Cdc7, Cdca2, Cdca3, Cdca5, Cdca8, Cdin1, Cdk1, Cdk10, Cdk11b, Cdk12, Cdk18, Cdk19, Cdk5rap1, Cdk8, Cdkal1, Cdnf, Cebpz, Cenpf, Cenph, Cenpk, Cenpl, Cenpn, Cenpo,
Cenpp, Cenpt, Cenpu, Cenpw, Cep104, Cep128, Cep164, Cep290, Cep41, Cep44, Cep55, Cep63, Cep83, Cep89, Cep95, Cept1, Cfap119, Cfap210, Cfap298, Cfap57, Cfdp1, Cggbp1, Cgrrf1, Champ1, Chchd1,
Chchd2, Chchd3, Chchd4, Chchd5, Chd2, Chek1, Cherp, Chka, Chkb, Chmp5, Chmp6, Chmp7, Chordc1, Chpf2, Ciao1, Ciao2b, Ciao3, Cinp, Cip2a, Cit, Ciz1, Ckap2, Ckap2l, Cks1b, Cks2,
Clasp1, Clcc1, Clcn3, Clcn7, Clic1, Clns1a, Clpp, Clptm1, Clptm1l, Clpx, Clspn, Clta, Cltc, Cluh, Cmc2, Cmss1, Cmtr1, Cnep1r1, Cnih4, Cnot10, Cnot11, Cnot4, Cnot6l, Cnot7, Cnot8,
Cnpy4, Cnst, Coa5, Coa8, Cog2, Cog5, Cog6, Cog7, Cog8, Commd10, Commd2, Commd3, Commd4, Commd5, Commd9, Copa, Copb2, Cope, Cops2, Cops3, Cops4, Cops5, Cops6, Cops7a, Cops7b,
Cops8, Cops9, Coq3, Coq4, Coq5, Coq6, Coq7, Coq9, Cox11, Cox16, Cox19, Cox4i1, Cox5b, Cox5b-ps, Cox6a1, Cox6c, Cox7a2, Cpsf1, Cpsf3, Cramp1, Crbn, Creb3, Crebl2, Creld2, Crem,
Crls1, Cry2, Cryz, Cse1l, Csnk1d, Csnk2b, Cspp1, Cstf1, Cstf2t, Cstf3, Ctcf, Ctdnep1, Ctdspl2, Ctnnbl1, Ctnnd1, Ctsa, Ctu2, Cuedc2, Cul4a, Cutc, Cwc15, Cwc22, Cwc25, Cwc27, Cwf19l2,
Cyb561a3, Cyb5b, Cyb5r1, Cyb5r4, Cyb5rl, Cyc1, Cycs, Cyrib, D2hgdh, D3Ertd751e, D8Ertd738e, Dad1, Dars2, Daxx, Dazap1, Dbf4, Dbr1, Dcaf1, Dcaf10, Dcaf11, Dcaf8, Dcakd, Dclre1a, Dclre1b, Dcp1a,
Dcph1, Dctn5, Dctn6, Dcun1d2, Ddb1, Ddias, Ddost, Ddx18, Ddx19a, Ddx20, Ddx21, Ddx23, Ddx24, Ddx27, Ddx31, Ddx39a, Ddx39b, Ddx41, Ddx42, Ddx46, Ddx47, Ddx49, Ddx51, Ddx55, Ddx56,
Denr, Depdc1b, Des, Dffb, Dgat1, Dguok, Dhdds, Dhfr, Dhodh, Dhrs1, Dhrs7b, Dhx15, Dhx16, Dhx29, Dhx30, Dhx33, Dhx35, Dhx36, Dhx38, Dhx40, Dhx8, Diaph3, Dido1, Dis3, Dis3l2,
Dld, Dlgap5, Dlst, Dmac1, Dmap1, Dnaaf19, Dnaja1, Dnajb12, Dnajb6, Dnajc11, Dnajc17, Dnajc19, Dnajc2, Dnajc24, Dnajc30, Dnajc7, Dnajc8, Dnajc9, Dnali1, Dnase2a, Dnttip1, Dnttip2, Dock4, Dohh, Dolk,
Dpagt1, Dpcd, Dph2, Dph3, Dph5, Dpm1, Dpm2, Dpp7, Dpp9, Dpy19l4, Dpy30, Dram2, Drc3, Drg2, Dsn1, Dtl, Dus1l, Dus2, Dus4l, Dusp1, Dusp6, Dxo, Dync1i2, Dyrk1b, Dzank1,
Dzip3, E2f1, E2f2, E2f3, E2f4, E2f8, Eaf2, Eapp, Ears2, Ebna1bp2, Ecd, Ece2, Ect2, Edc4, Eef1akmt3, Eef1akmt4, Eef1b2, Eefsec, Efcab11, Efcab14, Efcab7, Efnb1, Efr3a, Eftud2, Eif1ad,
Eif2a, Eif2ak1, Eif2b1, Eif2b3, Eif2b4, Eif2b5, Eif2s1, Eif2s3x, Eif3b, Eif3e, Eif3f, Eif3g, Eif3i, Eif3k, Eif4a2, Eif4a3, Eif4e2, Eif4enif1, Eif5, Eif5a, Eif5b, Eipr1, Elac2, Elf2, Ell,
Eloc, Elp1, Elp2, Elp3, Elp5, Emc1, Emc3, Emc6, Emc7, Emc8, Eme1, Eme2, Emg1, Emsy, Endov, Enkd1, Eno4, Entpd1, Entr1, Eny2, Ep300, Epc1, Epha2, Eprs1, Eral1,
Erap1, Ercc1, Ercc3, Ercc8, Ereg, Erfe, Erg28, Ergic2, Erh, Erlec1, Erp44, Esco2, Esf1, Ess2, Etfbkmt, Ets2, Exo1, Exoc1, Exoc2, Exoc3, Exoc8, Exosc1, Exosc3, Exosc4, Exosc5,
Exosc7, Ext1, Extl2, Eya3, Faap24, Faf1, Fam110a, Fam149b, Fam161b, Fam162a, Fam174c, Fam216a, Fam229b, Fam53a, Fam72a, Fam8a1, Fam98a, Fam98b, Fancb, Fancd2, Fancg, Fanci, Fancm, Farsa, Farsb,
Fastk, Fastkd2, Fau, Fbll1, Fbxl12, Fbxl18, Fbxl20, Fbxl6, Fbxl9, Fbxo32, Fbxo36, Fbxo45, Fbxo48, Fbxo5, Fbxo8, Fbxw2, Fbxw27, Fbxw7, Fbxw8, Fbxw9, Fcf1, Fdx2, Fdxacb1, Fen1, Ferry3,
Fibp, Fignl1, Fis1, Fkbp15, Fkbp2, Fkbp8, Fktn, Fnbp1, Fntb, Foxm1, Fpgt, Fra10ac1, Frg1, Fscn1, Fto, Ftsj3, Fubp3, Fut10, Fxr1, Fzd4, Fzr1, G3bp1, G6pdx, Gabarapl2, Gabpb1,
Gabpb2, Gak, Gale, Galk2, Ganc, Gar1, Gars1, Gart, Gatad2b, Gatb, Gatc, Gcc2, Gdf9, Gemin2, Gen1, Gfm1, Gfm2, Ggnbp2, Ghitm, Gid4, Gid8, Gin1, Ginm1, Gins1, Glb1l,
Gle1, Glmp, Glod4, Glra1, Glrx5, Glt8d1, Gm10306, Gm10644, Gm10699, Gm10941, Gm20390, Gm20449, Gm20458, Gm20517, Gm20715, Gm21985, Gm26938, Gm27029, Gm28051, Gm29394, Gm29427, Gm37240, Gm42878, Gm5105, Gm5447,
Gm5475, Gm7008, Gm9903, Gm9958, Gmnn, Gmppa, Gmppb, Gmpr2, Gnas, Gnl1, Gnl2, Gnl3, Gnpat, Gnptg, Golga1, Golga2, Golga3, Golga5, Golgb1, Golt1b, Gon7, Gorab, Gorasp2, Gosr1, Gosr2,
Gpaa1, Gpalpp1, Gpam, Gpank1, Gpatch1, Gpatch11, Gpatch3, Gpatch4, Gpatch8, Gpbp1l1, Gphr, Gpn1, Gpn2, Gpn3, Gpr107, Gps2, Grk4, Grpel2, Grwd1, Gstcd, Gtf2a2, Gtf2e1, Gtf2f1, Gtf2f2, Gtf2h2,
Gtf2h3, Gtf2h4, Gtf2h5, Gtf3c2, Gtf3c3, Gtf3c4, Gtf3c5, Gtpbp3, Gtpbp4, Gtpbp6, Gtse1, Gucd1, Guf1, Gys1, H3c1, H3c2, Hacd2, Hacl2, Hadha, Hagh, Harbi1, Hars1, Hars2, Haspin, Haus2,
Haus5, Haus6, Haus8, Hax1, Hbp1, Hdac8, Hdgf, Heatr1, Heatr5b, Helq, Hemk1, Hepacam2, Hes6, Hgh1, Hif1an, Hikeshi, Hira, Hjurp, Hltf, Hmbox1, Hmgb1, Hmgb2, Hmmr, Hmx2, Hnrnpa1,
Hnrnpab, Hnrnph1, Hnrnpul2, Hoxa10, Hoxa7, Hps4, Hrob, Hsd17b12, Hsf1, Hspa14, Hspa5, Hspa9, Hspbap1, Hspbp1, Htatsf1, Htra2, Hus1, Hycc2, Iars1, Ice1, Icmt, Id3, Idh3b, Ift140, Ift20,
Ift22, Ift38, Ift52, Ift56, Ift80, Ift88, Iftap, Igbp1, Igfbp2, Ighmbp2, Ik, Ikbip, Ikbkg, Immt, Imp3, Imp4, Ing4, Inhca, Inip, Ino80b, Inpp5k, Ints1, Ints10, Ints12, Ints14,
Ints4, Ints5, Ints7, Ints9, Invs, Ipo13, Ipo7, Ippk, Iqck, Iqgap3, Irf1, Irf2bpl, Irgq, Isca1, Iscu, Isg20l2, Isy1, Itgb1bp1, Itgb3bp, Itpa, Itpkc, Iws1, Izumo1, Jagn1, Jmjd1c,
Jmjd4, Jmjd6, Jtb, Kansl1, Kansl3, Kat7, Kat8, Katnal1, Katnal2, Kazald1, Kbtbd4, Kbtbd8, Kctd10, Kctd2, Kctd20, Kctd3, Kctd5, Kctd9, Kdm4d, Kdm5a, Kdm5c, Kdm8, Kif11, Kif14, Kif15,
Kif18a, Kif18b, Kif20a, Kif20b, Kif22, Kif24, Kif2a, Kif2c, Kif9, Kifbp, Kifc1, Kifc5b, Klf11, Klhdc10, Klhdc2, Klhdc4, Klhl11, Klhl18, Klhl20, Knl1, Knop1, Knstrn, Kntc1, Kpna2, Kpna6,
Kptn, Krit1, Krr1, Kxd1, Kyat1, L3mbtl2, Laptm4a, Large2, Larp4, Larp7, Lars2, Las1l, Lats2, Ldah, Leng8, Leo1, Lias, Lig4, Lin52, Lin54, Lin9, Lins1, Llph, Lman1, Lmbrd2,
Lmf2, Lmnb2, Lonp1, Lrguk, Lrig2, Lrp10, Lrpprc, Lrr1, Lrrc14, Lrrc24, Lrrc3c, Lrrc40, Lrrc41, Lrrc46, Lrrc47, Lrrc49, Lrrc51, Lrrc57, Lrrc71, Lrrfip1, Lrriq3, Lrwd1, Lsg1, Lsm14b, Lsm2,
Lsm4, Lsm5, Lsm6, Lsm7, Ltbp4, LTO1, Luc7l, Lyar, Lyrm4, Lysmd1, Lzic, Lztr1, Mad1l1, Mad2l1, Mad2l1bp, Maea, Maf1, Mageb3, Magoh, Magohb, Maip1, Malsu1, Maml1, Man1a2, Man1b1,
Man2c1, Manbal, Map3k11, Map3k7, Mapk6, Mapkapk5, Mars1, Mars2, Mastl, Mat2b, Mau2, Mbd5, Mbtps1, Mbtps2, Mcat, Mcee, Mcm10, Mcm3, Mcm3ap, Mcm4, Mcm7, Mcm8, Mcoln1, Mcph1, Mdh1b,
Mdm4, Mdn1, Mecr, Med1, Med17, Med18, Med20, Med24, Med25, Med27, Med29, Med31, Med4, Med6, Med8, Med9, Meis1, Meis2, Men1, Mesd, Metap1d, Metap2, Mettl1, Mettl15, Mettl16,
Mettl17, Mettl18, Mettl2, Mettl23, Mettl25, Mettl25b, Mettl28, Mettl4, Mettl5, Mettl9, Mfap1a, Mfap1b, Mff, Mfn2, Mfsd1, Mfsd11, Mgst3, Mia2, Mia3, Micos13, Miga2, Mims1, Mis18a, Mis18bp1, Mitd1,
Mkrn2, Mlec, Mllt11, Mmab, Mmachc, Mms22l, Mmut, Mnat1, Mnd1, Mns1, Mob4, Mocs3, Mogs, Mon1b, Morn5, Mospd2, Mphosph10, Mplkip, Mpz, Mre11a, Mrm1, Mrm3, Mrnip, Mroh1, Mrpl1,
Mrpl10, Mrpl11, Mrpl12, Mrpl13, Mrpl16, Mrpl17, Mrpl2, Mrpl20, Mrpl21, Mrpl27, Mrpl28, Mrpl3, Mrpl30, Mrpl32, Mrpl33, Mrpl35, Mrpl37, Mrpl39, Mrpl4, Mrpl41, Mrpl43, Mrpl44, Mrpl45, Mrpl47, Mrpl48,
Mrpl49, Mrpl51, Mrpl52, Mrpl53, Mrpl55, Mrpl57, Mrpl58, Mrpl9, Mrps10, Mrps11, Mrps14, Mrps15, Mrps17, Mrps18a, Mrps18b, Mrps18c, Mrps21, Mrps22, Mrps27, Mrps30, Mrps31, Mrps34, Mrps35, Mrps5, Mrps9,
Mrto4, Msh3, Msl3, Mtbp, Mtdh, Mterf3, Mterf4, Mtf1, Mtf2, Mtfr2, Mtg1, Mtif2, Mtmr10, Mtmr14, Mtmr2, Mtmr9, Mto1, Mtor, Mtpap, Mtrex, Mtrf1l, Mtx1, Mul1, Mvk, Mybbp1a,
Mybl2, Myc, Mycbp, Mydgf, Myg1, Myl4, Myl6, Mynn, Myo1c, Mzt1, Mzt2, Naa12, Naa20, Naa35, Naa50, Nabp2, Nadk2, Naf1, Nagpa, Nans, Napg, Nasp, Nat10, Nat9, Naxd,
Naxe, Nbas, Nbr1, Ncapd2, Ncapg, Ncapg2, Ncaph, Ncaph2, Ncbp2, Ncbp2as2, Ncln, Ncstn, Ndc1, Ndc80, Ndor1, Ndufa10, Ndufa12, Ndufa2, Ndufa5, Ndufa7, Ndufa9, Ndufab1, Ndufaf1, Ndufaf2, Ndufaf5,
Ndufaf7, Ndufaf8, Ndufb2, Ndufb3, Ndufb5, Ndufb7, Ndufb8, Ndufb9, Ndufs1, Ndufs3, Ndufs5, Ndufs7, Ndufs8, Ndufv1, Necap2, Nedd8, Neil3, Nek1, Nek2, Nek9, Nelfb, Nemf, Net1, Neurl2, Neurl4,
Nfkbil1, Nfs1, Nfx1, Ngrn, Nhlrc2, Nhlrc3, Nhp2, Nif3l1, Ninj1, Nip7, Nipa2, Nipbl, Nipsnap2, Nit1, Nkap, Nkapd1, Nkiras2, Nkrf, Nmbr, Nmd3, Nme1, Nme2, Nme6, Nme7, Nmnat1,
Nmt1, Noa1, Noazfp, Nob1, Noc2l, Noc3l, Noc4l, Nol10, Nol12, Nol6, Nol7, Nol8, Nol9, Nom1, Nop14, Nop16, Nop2, Nop56, Nop58, Nopchap1, Nosip, Nppb, Nprl3, Nr1h2, Nr1h3,
Nr2f2, Nras, Nrdc, Nsa2, Nsd2, Nsd3, Nsfl1c, Nsl1, Nsmce2, Nsrp1, Nsun2, Nsun3, Nsun4, Nsun5, Nsun6, Nt5dc3, Nt5m, Nthl1, Nubp2, Nudcd1, Nudcd2, Nudt1, Nudt2, Nudt5, Nudt6,
Nuf2, Nufip1, Nup107, Nup133, Nup155, Nup188, Nup214, Nup35, Nup37, Nup42, Nup43, Nup54, Nup58, Nup85, Nup88, Nup93, Nusap1, Nvl, Nxt2, Ociad1, Odad3, Odf2, Odf2l, Odr4, Olah,
Opa1, Orc1, Orc4, Orc5, Ormdl2, Os9, Osbpl2, Osbpl9, Oscp1, Osgep, Ost4, Ostc, Otub1, Otud5, Otud6b, Oxa1l, Oxld1, Oxnad1, Pabir1, Pacrgl, Paf1, Pafah1b1, Pafah2, Pagr1b, Paics,
Pak1ip1, Palb2, Papola, Parg, Parp3, Parpbp, Pask, Paxip1, Pbdc1, Pbk, Pbld1, Pbld2, Pbrm1, Pcid2, Pclaf, Pcnx3, Pdap1, Pdcd10, Pdcd11, Pdcd2l, Pdcd6, Pdcd6ip, Pdcd7, Pdcl, Pdf,
Pdhb, Pdhx, Pdik1l, Pdlim3, Pdp1, Pdss1, Pdss2, Pdzd11, Peak1, Pelp1, Pemt, Pepd, Pes1, Pet100, Pex1, Pex12, Pex13, Pex14, Pex16, Pex19, Pex3, Pex6, Pfas, Pfdn5, Pfdn6,
Pfkfb2, Pgap3, Pggt1b, Pgs1, Phb2, Phc2, Phf12, Phf14, Phf5a, Phf6, Phf7, Phip, Phkb, Phospho2, Phrf1, Pigf, Pigk, Pigm, Pign, Pigo, Pigp, Pigq, Pigt, Pigu, Pih1d2,
Pik3c3, Pik3r2, Pimreg, Pin4, Pinx1, Pisd, Pkn3, Plaa, Plec, Plekhj1, Plekhm3, Plk1, Plod3, Pmf1, Pmm1, Pmpca, Pmpcb, Pms2, Pnpla7, Pnrc1, Pnrc2, Poc1a, Poc5, Pofut1, Pofut2,
Pola2, Pold3, Pold4, Poldip2, Pole, Pole2, Pole3, Polh, Poll, Poln, Polq, Polr1a, Polr1b, Polr1c, Polr1f, Polr1h, Polr1has, Polr2b, Polr2c, Polr2d, Polr2e, Polr2g, Polr2i, Polr2j, Polr2k,
Polr3a, Polr3b, Polr3c, Polr3d, Polr3f, Polr3k, Pom121, Pomgnt1, Pomt1, Pop4, Pou2f1, Ppat, Pphln1, Ppib, Ppid, Ppie, Ppig, Ppih, Ppil2, Ppil3, Ppil4, Ppip5k2, Ppm1g, Ppox, Ppp1r10,
Ppp1r11, Ppp1r37, Ppp1r7, Ppp1r9b, Ppp2r3d, Ppp4c, Ppp4r3a, Pprc1, Ppt1, Ppwd1, Pradc1, Prc1, Prdx5, Prelid1, Prim2, Prkacb, Prkar1b, Prkcsh, Prkdc, Prkrip1, Prodh, Proser1, Prpf18, Prpf31, Prpf38a,
Prpf40a, Prpf4b, Prpf6, Prr11, Prr3, Prrg2, Psat1, Psenen, Psma1, Psmb2, Psmb3, Psmb6, Psmb7, Psmc1, Psmc2, Psmc3, Psmc3ip, Psmc5, Psmc6, Psmd1, Psmd12, Psmd13, Psmd2, Psmd3, Psmd4,
Psmd7, Psme2, Psme3, Psme3ip1, Psmf1, Psmg1, Psmg3, Pspc1, Psph, Ptbp1, Ptcd2, Ptcd3, Ptdss1, Ptges2, Ptges3l, Ptk2, Ptp4a2, Ptpn21, Ptpn4, Ptrh1, Ptrh2, Ptrhd1, Pts, Pttg1, Pum3,
Purb, Pus10, Pwp1, Pwp2, Pwwp2a, Pxmp2, Pym1, Pyroxd1, Qars1, Qpctl, Qtrt2, R3hdm1, Rab13, Rab23, Rab24, Rab2b, Rabgap1, Rabggtb, Rabl2, Rabl3, Rabl6, Racgap1, Rack1, Rad17, Rad18,
Rad51, Rad51ap1, Rad51b, Rad52, Rad54b, Rad54l, Rad54l2, Rad9a, Ramac, Ran, Ranbp1, Ranbp10, Ranbp2, Rangap1, Rap2a, Rapgef6, Rars1, Rasal2, Rassf1, Rbbp4, Rbbp5, Rbck1, Rbks, Rbm17, Rbm19,
Rbm22, Rbm25, Rbm34, Rbm39, Rbm4, Rbm48, Rbm6, Rbm8a, Rbmx2, Rbsn, Rcc1, Rcc1l, Rcc2, Rce1, Rdh5, Recql, Recql4, Relch, Retreg3, Rex1bd, Rexo1, Rexo4, Rfc1, Rfc4, Rfk,
Rft1, Rfxank, Rgl2, Rhebl1, Rhno1, Rhoa, Rhot2, Ric8a, Rictor, Rida, Riok3, Rlf, Rmdn3, Rmnd1, Rmnd5b, Rnaseh2a, Rnaseh2b, Rnasek, Rnd2, Rnf114, Rnf115, Rnf123, Rnf141, Rnf166, Rnf167,
Rnf170, Rnf185, Rnf19b, Rnf20, Rnf25, Rnf26, Rnf31, Rnf4, Rnf40, Rnf41, Rnf5, Rnf6, Rnf7, Rnmt, Rnpc3, Romo1, Rpa3, Rpain, Rpf1, Rpf2, Rpgrip1l, Rpia, Rpl13a, Rpl18, Rpl22l1,
Rpl23, Rpl23a, Rpl24, Rpl27, Rpl29, Rpl30, Rpl35, Rpl36a, Rpl4, Rpl7l1, Rpl9, Rplp2, Rpp14, Rpp30, Rps10, Rps13, Rps14, Rps15, Rps18, Rps19bp1, Rps2, Rps20, Rps27, Rps27a, Rps27l,
Rps28, Rps5, Rps6, Rps6kb2, Rps7, Rps9, Rptor, Rpusd2, Rpusd4, Rrm2, Rrp1, Rrp15, Rrp1b, Rrp36, Rrp7a, Rrp8, Rrp9, Rrs1, Rsf1, Rsl1d1, Rsl24d1, Rspry1, Rsrc1, Rsrc2, Rsrp1,
Rtel1, Rtf2, Rtkn, Rundc1, Runx2, Rusc2, Ruvbl1, Rxylt1, Sack1d, Sae1, Safb, Safb2, Samm50, Sapcd2, Sar1b, Sart3, Sass6, Satb2, Saxo6, Sbds, Scaf8, Scamp2, Scamp3, Scfd1, Scfd2,
Sclt1, Scnm1, Sco1, Scrn3, Scrt1, Sdad1, Sdf2, Sdf4, Sdhaf3, Sdhb, Sec11a, Sec11c, Sec13, Sec22b, Sec23b, Sec24a, Sec61a1, Sec63, Secisbp2, Selenoh, Selenoi, Senp1, Senp5, Sepsecs, Serac1,
Serinc4, Serp1, Serpini1, Setd1a, Setd3, Setdb2, Sf1, Sf3a2, Sf3a3, Sf3b1, Sf3b2, Sf3b4, Sf3b6, Sfpq, Sfswap, Sfxn2, Sgo1, Sgo2, Sh2b1, Sh3bp5l, Sharpin, Shc1, Shcbp1, Shld2, Shoc2,
Siah1b, Sim2, Sir2l1, Siral2, Sirt3, Sirt6, Sirt7, Six1, Ska2, Ska3, Skic2, Skic3, Skic8, Skil, Skp2, Slc12a6, Slc15a4, Slc19a1, Slc20a1, Slc25a10, Slc25a11, Slc25a16, Slc25a26, Slc25a32, Slc25a40,
Slc25a44, Slc25a53, Slc30a6, Slc31a1, Slc33a1, Slc33a2, Slc35a3, Slc35a4, Slc35b1, Slc35b3, Slc35e1, Slc37a2, Slc38a12, Slc38a6, Slc39a13, Slc39a3, Slc39a6, Slc39a9, Slc3a2, Slc49a4, Slc4a1ap, Slc52a2, Slc5a6, Slc9a1, Slc9d1,
Slf1, Slirp, Slu7, Smad7, Smarcad1, Smarcc1, Smarce1, Smc2, Smc6, Smchd1, Smcr8, Smg5, Smg7, Smg8, Smim12, Smim7, Smn1, Smndc1, Smpd4, Smu1, Snap47, Snapc2, Snapc4, Snd1, Snf8,
Snhg16, Snip1, Snrnp200, Snrnp25, Snrnp27, Snrnp35, Snrnp40, Snrnp48, Snrpa1, Snrpb2, Snrpc, Snrpd1, Snrpd2, Snrpd3, Snrpe, Snrpf, Snrpg, Snx11, Snx12, Snx17, Snx29, Socs2, Son, Sp4, Spaca9,
Spag5, Spag7, Spc24, Spc25, Spcs1, Spdl1, Spef1, Sphk2, Spink10, Spns1, Sppl2b, Sppl3, Spred3, Spring1, Sprtn, Spry2, Spsb3, Sptlc1, Sra1, Srd5a1, Srek1ip1, Srfbp1, Srgap2, Srgap3, Srp19,
Srpk1, Srrd, Srrm3, Srrt, Srsf1, Srsf11, Srsf2, Srsf6, Ss18l2, Ssbp1, Ssmem1, Ssna1, Ssr2, Ssrp1, St13, St7l, Stam2, Stard7, Stat5b, Stil, Stk11, Stk11ip, Stk16, Stk36, Stmn1,
Stoml2, Stradb, Strap, Stt3a, Stx16, Stx18, Stxbp4, Sucla2, Sugct, Sugp1, Sugt1, Sumf1, Sumo1, Supt6, Supt7l, Supv3l1, Surf1, Surf2, Suv39h1, Suv39h2, Swi5, Swt1, Syf2, Synj1, Sys1,
Syvn1, Szt2, Tacc3, Taco1, Tada3, Taf11, Taf1a, Taf1b, Taf3, Taf6, Taf8, Taf9, Tamm41, Tarbp2, Tardbp, Tars1, Tars2, Tas1r1, Tatdn1, Tatdn3, Tax1bp1, Tax1bp3, Tbc1d14, Tbc1d15, Tbc1d19,
Tbc1d22a, Tbc1d23, Tbc1d31, Tbc1d7, Tbcb, Tbccd1, Tbcd, Tbck, Tbl3, Tbp, Tbpl1, Tbrg4, Tceanc2, Tchp, Tcof1, Tcta, Tctn3, Tdg, Tdp2, Tdrd7, Tecpr2, Tedc1, Tedc2, Tefm, Telo2,
Tent2, Tepsin, Tesk2, Tex30, Tfam, Tfb2m, Tfeb, Tfip11, Tfpt, Tgfbrap1, Tgif1, Tgs1, Thada, Thap1, Thap2, Thap4, Them4, Thg1l, Thoc1, Thumpd1, Thumpd3, Tial1, Ticrr, Timeless, Timm10,
Timm21, Timm22, Timm23, Timm29, Timm44, Timm50, Timm8b, Timm9, Tlcd3a, Tle3, Tln1, Tm2d1, Tm7sf2, Tm9sf2, Tm9sf4, Tma16, Tmed2, Tmed4, Tmed7, Tmem101, Tmem126b, Tmem127, Tmem128, Tmem129, Tmem131,
Tmem138, Tmem167, Tmem167b, Tmem168, Tmem175, Tmem183a, Tmem184c, Tmem203, Tmem208, Tmem209, Tmem216, Tmem217, Tmem222, Tmem234, Tmem242, Tmem258, Tmem39a, Tmem41b, Tmem43, Tmem59, Tmem68, Tmem69, Tmem79, Tmf1, Tmtc3,
Tmx3, Tnfaip1, Tnpo2, Tnpo3, Tnrc18, Tnrc6b, Tom1l2, Tomm22, Tomm40, Tomm40l, Tomm5, Tomm6, Tomm7, Tomm70a, Top1mt, Top3a, Top3b, Topbp1, Tor1aip1, Tor1aip2, Tox4, Tpd52l2, Tpm3, Tpp1, Tpp2,
Tpr, Tprg1l, Tpt1, Tpx2, Traf7, Traip, Trak2, Trap1, Trappc3, Trappc4, Trappc6b, Trappc8, Trdmt1, Trim16, Trim2, Trim39, Trim41, Trio, Triobp, Trip12, Trip13, Trip4, Trmt1, Trmt10c, Trmt112,
Trmt13, Trmt1l, Trmt2a, Trmt44, Trmt5, Trmt6, Trmt61a, Trmu, Trnt1, Troap, Trp53rka, Trp53rkb, Trpm7, Trpm8, Trub2, Tsc2, Tsc22d2, Tsfm, Tsn, Tsnaxip1, Tspyl1, Tsr1, Tsr2, Tsr3, Tssc4,
Tssk6, Ttc1, Ttc13, Ttc14, Ttc16, Ttc27, Ttc33, Ttc4, Ttc41, Ttc9c, Tti2, Ttk, Ttll12, Ttll5, Tube1, Tubgcp2, Tubgcp3, Tubgcp6, Tufm, Tut1, Twnk, Txn2, Txndc12, Txndc9, Txnl4a,
Txnl4b, Tysnd1, Tyw1, Tyw2, Tyw3, Tyw5, U2af1l4, U2surp, Uba5, Uba52, Ubap2, Ubb, Ube2c, Ube2f, Ube2g2, Ube2i, Ube2j2, Ube2l3, Ube2n, Ube2v2, Ube3b, Ube4a, Ube4b, Ubiad1, Ubl5,
Ubl7, Ublcp1, Ubn2, Ubr4, Ubr7, Ubxn11, Uck1, Uevld, Ufd1, Ufm1, Ufsp2, Ugdh, Uhrf1, Umad1, Unc50, Upf2, Uqcc1, Uqcc4, Uqcrc1, Uqcrfs1, Uqcrh, Uqcrq, Urm1, Uros, Use1,
Usp15, Usp16, Usp19, Usp20, Usp30, Usp38, Usp39, Usp5, Uspl1, Utp14a, Utp15, Utp20, Utp23, Utp3, Utp6, Uxs1, Vamp1, Vars1, Vcpip1, Vgll3, Vipas39, Virma, Vma12, Vma22, Vmp1,
Vpreb1a, Vps11, Vps13b, Vps18, Vps25, Vps26b, Vps28, Vps33a, Vps35, Vps35l, Vps37a, Vps41, Vps45, Vps50, Vps51, Vps52, Vps53, Vps72, Vps9d1, Vrk3, Vta1, Vti1a, Vwa8, Wars1, Wasf1,
Washc2, Washc5, Wbp11, Wdfy1, Wdr11, Wdr12, Wdr18, Wdr24, Wdr25, Wdr26, Wdr31, Wdr33, Wdr36, Wdr37, Wdr4, Wdr45, Wdr45b, Wdr46, Wdr48, Wdr53, Wdr62, Wdr70, Wdr73, Wdr74, Wdr81,
Wdr83, Wdr83os, Wdr89, Wdr90, Wfdc3, Whr1, Wipi2, Xab2, Xbp1, Xpc, Xpnpep3, Xpo4, Xpo5, Xrcc4, Xrn1, Xrra1, Xtbd1, Yars2, Yif1a, Yipf2, Yipf3, Yipf4, Yju2, Yju2b, Ylpm1,
Yme1l1, Yod1, Yrdc, Ythdc1, Ythdf2, Ywhaz, Yy1, Yy2, Zbtb11, Zbtb17, Zbtb26, Zbtb37, Zbtb41, Zbtb45, Zbtb49, Zbtb5, Zbtb6, Zbtb8os, Zc3h10, Zc3h13, Zc3h18, Zc3h3, Zc3hc1, Zcchc10, Zcchc17,
Zcchc7, Zcrb1, Zdhhc16, Zdhhc3, Zdhhc4, Zdhhc5, Zdhhc6, Zer1, Zfand2a, Zfand5, Zfas1, Zfc3h1, Zfp101, Zfp11, Zfp113, Zfp12, Zfp13, Zfp142, Zfp148, Zfp160, Zfp189, Zfp276, Zfp28, Zfp35, Zfp367,
Zfp36l1, Zfp407, Zfp408, Zfp472, Zfp473, Zfp511, Zfp512, Zfp513, Zfp560, Zfp64, Zfp644, Zfp646, Zfp65, Zfp661, Zfp668, Zfp672, Zfp687, Zfp689, Zfp729a, Zfp738, Zfp763, Zfp770, Zfp809, Zfp81, Zfp825,
Zfp84, Zfp866, Zfp933, Zfp950, Zfp959, Zfpl1, Zfyve19, Zfyve26, Zgrf1, Zhx1, Zhx3, Zkscan14, Zkscan3, Zkscan5, Zmat2, Zmpste24, Zmym4, Zmynd19, Znfx1, Zng1, Znhit1, Znhit3, Znhit6, Znrd2, Zpr1,
Zranb1, Zranb3, Zscan26, Zswim3, Zswim8, Zup1, Zwilch, Zwint, Zzz3
